Lymphoid cell, Brain, Glioblastoma
Homo sapiens, CellMarker 2.0

Cell Ontology: CL:0001065
Papers: Inflammation and lymphocyte infiltration are associated with shorter survival in patients with high-grade glioma. Oncoimmunology 2020 (PMID 32923142)
Tissue: Brain
Condition: Glioblastoma

Marker genes (2):
- CXCL10 (C-X-C motif chemokine ligand 10): experiment (PMID 32923142)
- CXCL9 (C-X-C motif chemokine ligand 9): experiment (PMID 32923142)
